Organism: Homo sapiens
Source: miEAA, NPInter precursor

microRNAs (3):
hsa-mir-181c, hsa-mir-181d, hsa-mir-222

microRNA set: FPGS
